troponin C binding
Drosophila melanogaster, Gene Ontology annotations

Binding to troponin C, the calcium-binding subunit of the troponin complex.

Identifier: GO:0030172
Parent terms: is a cytoskeletal protein binding
Aspect: molecular function
Evidence codes: IBA biological aspect of ancestor

Genes annotated directly (1):
- wupA (wings up A): enables, IBA
